Gene list: PMC3213687__F2
Species: Homo sapiens
Database: Harmonizome dataset PFOCR Pathway Figure Associations 2024
Description: Appearance frequencies of genes in the mTOR signaling pathway (Pathway Figure Optical Character Recognition, )
Study: PMC3213687
Link: https://pfocr.wikipathways.org/figures/PMC3213687__F2.html
Set type: pathway
Association: protein-pathway associations extracted from figures in published literature
Measurement: association by literature curation

Genes (8):
- MTOR (mechanistic target of rapamycin kinase)
- EIF4E (eukaryotic translation initiation factor 4E)
- HIF1A (hypoxia inducible factor 1 subunit alpha)
- BRAF (B-Raf proto-oncogene, serine/threonine kinase)
- RICTOR (RPTOR independent companion of MTOR complex 2)
- TSC2 (TSC complex subunit 2)
- EIF4B (eukaryotic translation initiation factor 4B)
- RHEB (Ras homolog, mTORC1 binding)
